Organism: Homo sapiens
Source: KEA3, The Kinase Library library
Content: substrates predicted from peptide-array kinase motifs

Predicted substrates (836):
SSH1, ABT1, PCLO, ODF2, CTNND1, PPP2R5D, DYNLT1, ZNF687, SLC2A13, RAPGEF2, INPP4A, TOPORS, NUMB, NF2, RB1CC1, HNRNPUL1, POF1B, CDK2, CAMSAP2, SCN11A, MSN, CLSPN, DUSP11, DDX39A, CD99L2,
KCND3, ARHGDIA, SHROOM3, PPIP5K1, SAC3D1, CEP170, KRR1, POLD3, VCL, PPFIA1, ABR, EIF4H, SAP18, ACTN1, GPRC5C, NAV1, PFKFB2, CASKIN2, ARFGEF2, PROSER2, SLC12A6, MAPK7, REV3L, PGK2, LRFN4,
MPIG6B, DOCK7, CD84, YTHDF1, SHROOM2, PTK2, ASAP1, PRKRA, CWF19L2, ZC3HAV1, NLGN4X, CSNK2B, IRF4, GMPS, CREBBP, RAB3C, ASPSCR1, SUCLG1, APP, PRKACG, STON2, GCSAML, VCP, MFAP3L, ITGB4,
HSPB1, SAMSN1, WAC, PPP6R1, SNAP23, PRKDC, EXPH5, MET, WDR44, DYNC1H1, CGN, SAFB, YWHAZ, ABLIM2, TRAF3, SYNM, BAD, GPBP1, MDH1, TOR1AIP1, LRCH2, STRN, LPAR1, STK38, APLP2,
SAMD9L, ZFHX2, ARID4B, TP53, PRPF31, TPD52L2, HNRNPUL2, STAG2, TSC2, IRS1, PAK2, STK10, SAFB2, PTMA, POTEJ, COBLL1, MAP1A, BRCA2, PLIN3, PIK3AP1, NARS1, PLEKHA5, PALS1, DSP, ANK3,
ANXA6, PKP2, MARK2, KIF14, PPIA, QKI, CETN2, AFDN, CCDC138, MYH7, FGG, IMPDH2, TSLIG3A, HBS1L, UPK3BL1, ALX1, BOD1L1, ACTG1, PACS1, NOLC1, PFN1, TUBA1B, PTGES3, PTPN12, PBX2,
PLEC, IL9R, GPR37, FMNL2, PHF3, SRRM2, PNP, PKP3, EIF4B, CASK, DCLRE1C, HUWE1, ABCE1, PIK3CG, ZBTB1, ABCC4, TRIOBP, NEMF, EIF3A, RCOR1, ATP5ME, PACS2, SIPA1L2, MYH6, ATP2B2,
IRAK1, SLC12A7, TP53BP1, FCER1G, GSDME, PTPN14, TRPV6, GPATCH2L, VDR, LTB4R2, ABCA1, EIF1AY, SLTM, RFX7, DDX5, EDF1, TPX2, XRN1, MAP2, PNISR, LTV1, STIM1, PBK, PLEKHH1, CXCR4,
TYR, DDX39B, PHIP, CENPE, IQGAP1, ALYREF, DGKG, UBE2I, SLC12A4, SYNRG, ATP8B1, MAD1L1, RNF34, PRKCA, EPRS1, SKAP2, TJP2, TLN1, PGAM2, PLPP1, ICAM3, RAI1, VPS35L, KCNQ3, MAP3K5,
YES1, ANK2, GRK5, MECP2, VPS13B, NR3C1, RPS27L, ENAH, TRPM7, MAP7, TOMM22, IDH1, KIT, VANGL1, TOP2B, S1PR1, PTPN7, SERF2, ZBTB48, SPIRE1, SON, HSP90AB1, VAMP4, BAZ2A, ATG5,
HYCC2, TNFAIP3, STK11IP, HCN1, RIF1, FOXO3, TENT5D, MTDH, PARD6B, AKAP12, CBX3, RAI14, DSN1, MAP4K3, MSH6, KCNMB4, PPP1R12A, DUSP16, KCNQ2, ITGA4, MYO1C, COL17A1, POLR2E, PHAX, YWHAG,
YWHAB, SCAMP4, RASEF, TMEM74, DENND2B, CLK2, TRIO, FAM47E, CHGB, NOP58, NECTIN4, KMT2A, ATF2, CABIN1, CPD, P2RY1, PRKACA, ACTA1, ATP7A, TBC1D14, APOBEC3G, SDCBP, PACSIN2, RRBP1, SLC12A2,
MYH7B, SUN1, NUP93, PARVA, FKBP15, RPL15, TLN2, TBC1D31, ABLIM1, CAVIN2, SLK, TUBA1C, DCK, MICALL2, GCLM, ARHGAP18, NUP98, CNNM2, SNX25, FRYL, THSD1, RBM15, PRUNE2, ADCY9, DKC1,
EVI2A, KCTD3, RAF1, RNF214, EIF1AX, WWC1, LIMK2, RPL4, ITPR2, CASP7, RPS28, MORC3, DOCK9, RIN2, ACTB, RAB35, GLI2, CDC25A, AGFG1, CLINT1, AZI2, DEF6, DNAJC1, EDC4, TUBA3E,
DLG1, FASN, ANKRD10, ANKRD11, RASA1, KIF23, TAOK2, SLC6A4, RAPH1, GIPC3, SMARCD3, RBM15B, RTTN, EEF2K, TMEM35A, RAB3GAP1, GPRIN3, ILF3, CSMD3, SRSF3, EPS8, RELA, POTEE, ATRIP, TBC1D2B,
PRKAR1B, FXR1, MYH1, RPS3A, RAB11FIP2, AMER1, RAB3A, CLMN, CELSR2, PARD3B, OBSCN, OFD1, CAPZB, TRIP6, LUC7L2, RASGEF1A, EDC3, ARVCF, SLC12A5, RAB10, CSNK2A2, PKP4, PRRC2C, ALMS1, ARHGAP21,
CFTR, BMPR2, DNMBP, DDIAS, CCDC85C, GRK4, CPS1, STK4, CHRM1, CENPK, PDCD11, CIAPIN1, ATP1A2, LIMA1, BAIAP2L1, GNB5, RAB8A, THRAP3, MTCL2, SRFBP1, FOXO1, ATP5IF1, NOXO1, EBNA1BP2, CEP97,
PECAM1, SUDS3, TUBA3D, ARHGDIB, UFD1, SCAF1, PCM1, STK3, SGCA, REEP3, TIAM2, GTF2I, CCT3, LRCH1, DOCK6, ITCH, EDNRA, MADD, PARN, TRAT1, IDH2, DAPP1, SRPK2, PDGFRA, SETD1A,
AIP, ACTC1, NEB, CDCA2, SYK, NR1I2, MYH8, DENND1B, JUN, MAZ, PLEK, CTTN, RASGRP2, CLK3, TAOK1, ANKRD50, SFMBT1, TKT, SOCS6, RPS27, CA2, F2R, CAPN1, PDCL, CASP3,
KIF2C, RAB3B, EIF5B, AMPD2, KIF3A, ATG4B, ARPC5, YTHDF3, ANXA1, SLC6A3, NSD1, PRKACB, CLIP1, CLK1, CALCOCO2, TUBA1A, DLC1, LPP, ADRA1D, EXOC1, NPEPPS, KPNA2, RBBP8, STX4, VAMP7,
BIRC5, SFN, ARHGAP39, CASP8AP2, TRAF7, KCNQ1, ITPRID2, FHOD1, UBE4B, AVPR1A, SIPA1L1, ZMYM3, EPB41L4A, OPA1, NUMBL, ANXA5, NOX5, RBM8A, TERF2IP, RAB8B, CD7, DYNC1LI1, TARDBP, AP1M1, ACTN3,
HSP90AA1, RHOBTB3, AFTPH, USP47, ACTN2, ZNF638, TGM1, PDE3A, MOB3A, HNRNPD, TMUB1, BABAM1, RNF220, TGFBR1, MARK1, CTNNB1, GIPC1, RPS27A, TTC7A, ZFHX4, ADAR, OSBPL6, GAPDH, REPS1, XPO1,
CEP170B, PLD1, PWP2, RPS11, MTMR3, NEK1, NRAP, CAV2, FERMT3, USP15, KCNJ1, GTSE1, YWHAQ, RDX, TRMT11, PIGB, FTSJ1, BLVRA, KCNJ5, FNBP4, ERCC6L, MICAL1, ECT2, DST, ATP9A,
MISP3, MTOR, PGM2, WIPF2, LMCD1, TSN, STARD10, STK26, STX18, ERCC5, FLNC, DDX17, RAB1B, SYNE2, RAD17, PLEKHA6, UFL1, BRD8, DAPK3, RWDD4, NES, NPR3, KALRN, GTF3C1, DARS1,
NCF4, ADGRG2, RASGRP3, NCF1, IL24, DHX8, UBAP1, MAT2B, SPATS2, SVIL, SERPINB5, LARP1B, AMOT, EPS8L1, BIVM-ERCC5, CTDSPL, CDK1, UBA52, CAMSAP1, FHDC1, BRAF, TBC1D10C, MAP3K11, KIF20A, RAB1A,
RUFY1, INTS3, ALDH18A1, SELPLG, CISD1, TANC1, ATP2B1, UBB, FLNA, BUB3, SUPT16H, SDF4, SENP3, ABCC5, YTHDF2, UBC, DLG5, FGD3, RGS3, ZNF692, SFPQ, ZBTB2, TRIM28, CHAT, BORA,
PRPF38A, SLC20A2, MAP3K20, FANCB, CCDC6, SNRK, IQSEC1, ESF1, CNOT2, CDC42EP4, MYH4, ORC2, CGRRF1, RPS20, GPRC5A, FYB1, TUBA3C, RASA3, MARK3, VDAC1, MYO10, MICAL2, AHCTF1, C2CD2, TJP1,
PPP2R5C, MYO5B, DNAJC9, PI4KA, ZFHX3, KIF4A, MYH2, STYX, GIT2, ARHGEF26, NOS3, SYNPO2, PTPN6, TSPYL2, CLK4, SEPHS1, PALM2AKAP2, GTF3C2, SH2D4A, GABARAPL2, SLC4A1AP, MYOD1, ATXN3, CLTC, GRM5,
KPNA3, BASP1, EVA1B, ACACB, PTS, NAV3, MYH13, DCBLD2, FXYD1, YWHAE, EIF2AK2, DOCK10, ACAP1, TARS1, NADK, CDR2L, HSPB7, PRKG1, IL2RA, CASP9, RICTOR, PYM1, ATP2B4, SRGAP2, P4HB,
ARHGEF7, PRAG1, ADCY2, SBNO1, ANLN, PRICKLE1, EPS8L2, YWHAH, ATRX, ENTR1, WDR11, XRCC5, CCSER1, ACTN4, DCBLD1, MYG1, BPTF, POTEI, MTSS1, ANKS1A, RABEPK, PTPRK, EZR, MAP4K2, LIMD1,
CDC37, POTEF, ARHGAP32, ACVR1B, MAST2, CARD11, SYNGAP1, SELENBP1, HK2, CABLES1, LOC102724159, KIFC1, SASH1, TCEA1, MYH9, MYH3, CSPG4, ARK2N, COPA, PGK1, PTPRB, UTP15, SLC12A1, CYTH2, TERF1,
MYLK, DUS2, RACGAP1, MIGA2, ARMCX3, PATJ, HNRNPF, PLEKHG3, ANXA2, STAB2, RHPN2, PAK6, AP4E1, GLUD2, RPL27A, GLUD1, CARD9, MYOM2, NKTR, PRDM16, NUDC, CCM2L, HOXA9, HASPIN, PSEN1,
MYO5A, SHOC2, CORO1A, TTN, BRAP, LRBA, MYO18A, PEBP1, PKN2, STK11, SEC62, GNS, DIP2B, ATP8B2, HDAC5, RAB3D, SCAF11, PKP1, AATF, DLGAP1, AHNAK, PPHLN1, IRF5, FRMD4B, NHSL3,
RASAL3, TTBK2, RBM27, HSPA4, ARF1, PLA2G4A, RACK1, ARF3, TTBK1, RPL12, UBE2O

Kinase: MEKK3 (mitogen-activated protein kinase kinase kinase 3)
